GO term: embryonic placenta development
Species: Homo sapiens
Database: Gene Ontology annotations
Description: The embryonically driven process whose specific outcome is the progression of the placenta over time, from its formation to the mature structure. The placenta is an organ of metabolic interchange between fetus and mother, partly of embryonic origin and partly of maternal origin.
Identifier: GO:0001892
Synonyms: fetal placenta development
Parent terms: is a embryonic organ development; part of in utero embryonic development; part of placenta development
Child terms with annotated genes: embryonic placenta morphogenesis (6); cell differentiation involved in embryonic placenta development (8); labyrinthine layer development (11); spongiotrophoblast layer development (2); cell proliferation involved in embryonic placenta development (1)
Aspect: biological process
Evidence codes: IEA electronic annotation; ISS sequence or structural similarity; NAS non-traceable author statement

Genes annotated directly (6):
- IGF2 (insulin like growth factor 2): involved in, ISS; IEA
- PDGFB (platelet derived growth factor subunit B): involved in, ISS
- PKD1 (polycystin 1, transient receptor potential channel interacting): involved in, ISS; IEA
- PKD2 (polycystin 2, transient receptor potential cation channel): involved in, ISS
- TAF10 (TATA-box binding protein associated factor 10): involved in, IEA
- TFEB (transcription factor EB): involved in, ISS; IEA

Shown not to apply (1):
- ESRRB (estrogen related receptor beta): involved in, NAS PMID:19196830

Further genes annotated to more specific terms (20):
PLK4, BMP5, E2F8, E2F7, TMED2, HEY2, ASCL2, SOX15, HES1, GGNBP2, WNT7B, FGFR2, ZNF568, HEY1, EOMES, HAND1, GCM1, CASP8, BMP7, RBPJ
